# LCK (LCK proto-oncogene, Src family tyrosine kinase)

Organism: Homo sapiens
Source: KEA3, PhosphoSitePlus 2021 library
Content: substrates from PhosphoSitePlus

Substrates (46):
ACP1, ADAM15, BTLA, CBL, CCDC50, CD247, CD33, CD5, CHN2, DAPP1, DGKA, ESR1, EZR, FOXP3, G3BP1, IL2RB, ITGB2, ITK, LAX1, LCK, LCP2, MAPK14, MED28, NFKBIA, PECAM1,
PLCG2, PPP2CA, PRDX1, PRKCQ, PTEN, PTPN6, SH2D2A, SHC1, SIGLEC10, SLAMF1, SLC25A4, SOCS3, SSBP3, STAT2, STAT5A, TBK1, THEMIS, TIGIT, VAV1, WAS, ZAP70
